Relations of Homo sapiens NOTCH1 in MSigDB transcription factor motif sets, through Pathway Commons

NOTCH1 has its expression controlled by ARNT; ATP12A; CEBPA; CEBPD; EN1; LEF1; MAX; MAZ; MYC; MYOD1; NR3C1; POU2F1; REPIN1; SP1; TCF3; TFAP4; ZEB1; ZIC1.